Organism: Mus musculus
Source: miEAA, GO Annotations indirect mature

microRNAs (2):
- mmu-miR-34b-5p
- mmu-miR-15a-5p

microRNA set: sensory perception of chemical stimulus (GO:0007606)
